Organism: Rattus norvegicus
Source: Gene Ontology annotations
Aspect: molecular function
Evidence codes: IEA electronic annotation

Genes annotated directly (1):
- Akr1b1 (aldo-keto reductase family 1 member B1): enables, IEA

GO term: L-arabinose reductase (NADPH) activity
Catalysis of the reaction: L-arabitol + NADP+ = L-arabinose + NADPH + H+.
Identifier: GO:0032867
Synonyms: L-arabinose:NADP reductase activity
Parent terms: is a aldose reductase (NADPH) activity
